Organism: Homo sapiens
Source: Enrichr
Each entry lists genes read from a pathway figure of a published paper.

PMC5733031 F1: SOCS3, MYD88, SOCS1, MAL, IRF3, TLR4
PMC5733031 F2: SOCS3, TLR2, TLR1, MYD88, SOCS1, MAL, LTA, IRAK4
PMC5733345 F1: RIC3, RIPK3, BAD, BAX, FADD, MLKL, RIPK1, BID
PMC7993611 F1: POMC, MC1R, TYRP1, DCT, MITF, TYR
PMC6230569 F4: MECP2, SOX2, LIMK1, BDNF, RAC1, PUM2, MIB1
PMC6651977 F1: RYR2, XBP1, WFS1, ATF6, ATF4
PMC5734142 F1: RET, CDK6, CDK4, CDK2, CDK1
PMC5734931 F2: ATG3, ATG10, ULK1, ATG7, ATG5, ATG13, ATG12
PMC5735818 F1: RET, MYC, TEK, PTEN, OTP, SHE
PMC5736463 F7: ZEB1, TGFB2, ZEB2, SNAI2, TWIST1, SNAI1
PMC5736922 F1: GPRC6A, SRC, NOX4, TRPM8, NOX1
PMC5737637 F6: IDH1, SLC25A1, NNT, G6PD, IDH2, G6PDX, ME1, SLC25A11
PMC5738678 F1: NOTCH3, NOTCH4, NOTCH1, JAG1, JAG2, DLL1, DLL3, DLL4
PMC6950849 F1: GEN1, NPR1, GIN1, TYR, EIF2A, GIT1
PMC5739026 F1: AGO2, AGO3, SCAP, DICER1, DROSHA, AGO1
PMC5739098 F8: OGA, OGT, GC, GNE, SIRT1
PMC5739690 F8: STAT2, IRF9, USP18, TYK2, JAK1
PMC5741148 F1: G6PC1, IRS1, IRS2, IRS4, PDK1, FOXO3, FOXO1
PMC5741523 F1: TLR2, MAVS, TBK1, IRF3, TLR4
PMC5005393 F1: ACADVL, ACADL, CPT2, LPL, RXRG, SLC27A4
PMC5742161 F11: SMAD3, SMAD2, TIMP1, MMP9, SMAD7, CCN2, CGA
PMC5742324 F1: LDHB, LDHA, MPC1, HLA-C, GLS, PDK1
PMC5742588 F3: ALDH1L2, PSAT1, SHMT2, SHMT1, MTHFD1, PSPH
PMC5742740 F1: LATS2, YAP1, LATS1, TAFAZZIN, MST1, CCN2, CCN1, SAV1
PMC5743386 F9: CDK1, FADD, ATG7, ATG5, ATG12
PMC5743619 F1: AR, EGF, IL10, STAT3, PDK1, MTOR
PMC5743625 F2: BMP2, PTCH2, HAND2, PTCH1, PGR, GATA2, EGFR, WNT4
PMC5743757 F2: IL6, MYB, STAT3, IL6R, TIRAP, RAN, JAK2
PMC5743771 F2: CETP, ABCA1, NPC1L1, LPL, FAS, ABCG1, PREB, LDLR
PMC5745276 F3: JAG1, SHH, SMO, SFRP1, GLI1
PMC5745765 F10: TGFB1, IL22, IL33, TSLP, IL22B, HGF, IFNG, CD1A
PMC5745765 F11: TGFB1, IL22, IL33, TSLP, IL22B, HGF, IFNG, CD1A
PMC5745765 F12: TGFB1, IL22, IL33, TSLP, IL22B, HGF, IFNG, CD1A
PMC5745765 F4: TGFB1, IL22, IL33, TSLP, IL22B, HGF, IFNG, CD1A
PMC5745765 F5: TGFB1, IL22, IL33, TSLP, IL22B, HGF, IFNG, CD1A
PMC5745765 F6: TGFB1, IL22, IL33, TSLP, IL22B, HGF, IFNG, CD1A
PMC5745765 F7: TGFB1, IL22, IL33, TSLP, IL22B, HGF, IFNG, CD1A
PMC5745765 F8: TGFB1, IL22, IL33, TSLP, IL22B, HGF, IFNG, CD1A
PMC5745765 F9: TGFB1, IL22, IL33, TSLP, IL22B, HGF, IFNG, CD1A
PMC5807685 F1: LATS2, LATS1, MOB1B, PATJ, MST1, AMOT, SAV1, MOB1A

Collection: PFOCR Pathways 2023
